MP_ABNORMAL_PULMONARY_ALVEOLAR_PARENCHYMA_MORPHOLOGY
Mus musculus, MSigDB 2026.2.Mm, Mammalian Phenotype Ontology

any structural anomaly of the distinguishing cell types of the lung alveolar tissue, including pulmonary epithelial cells (pneumocytes), alveolar capillary endothelial cells, interstitial cells (fibroblasts) and alveolar macrophages

Exact source: MP:0010901

Members (77):
1700016L21Rik, Abca12, Abca3, Ace2, Adgrf5, Atg101, Atp23, Bid, Bmper, Cav1, Cby1, Ccn2, Cebpa, Cftr, Cited2, Cldn18, Cmklr1, Copa, Csf2, Csf2ra, Cyp1a2, Dhcr7, Dkc1, Dnaaf3, Egfr,
Emb, Epas1, Errfi1, Fstl1, Gli2, Golga2, Gyg1, Hbegf, Hck, Hopx, Hoxa5, Hps1, Hsd11b1, Hspa5, Igf1, Il36g, Lamp3, Lhx4, Lipa, Lrrk2, Lyst, Lyz2, Mapk6, Mcrip1, Mfap4,
Nabp2, Ndst1, Nfib, Nkx2-1, Nos3, Npas3, Npc1, Npc2, Nr3c1, Pdgfa, Pdpn, Ptges3, Pthlh, Rab38, Rcn3, Sftpa1, Sftpb, Sftpc, Sftpd, Snx5, Tcf21, Tgfb3, Tmem38b, Trip11, Trps1,
Wfdc2, Wnt7b
